Organism: Homo sapiens
Source: Harmonizome dataset DISEASES Curated Gene-Disease Association Evidence Scores
Set type: disease
Association: gene-disease associations by integrating evidence from manual literature curation
Measurement: association by literature curation

Genes (8):
- AMH (anti-Mullerian hormone)
- AMHR2 (anti-Mullerian hormone receptor type 2)
- AR (androgen receptor)
- CYP19A1 (cytochrome P450 family 19 subfamily A member 1)
- HSD17B3 (hydroxysteroid 17-beta dehydrogenase 3)
- LHB (luteinizing hormone subunit beta)
- NR3C1 (nuclear receptor subfamily 3 group C member 1)
- SRD5A2 (steroid 5 alpha-reductase 2)

Gene list: pseudohermaphroditism
